Memory B Cell, spleen
Homo sapiens, Human Reference Atlas ASCT+B tables

Located in: Primary Follicle; Superficial Mantle Zone; Superficial Zone
Organ: spleen
References: https://doi.org/10.1111/imm.12469; https://doi.org/10.1186/s13059-019-1906-x; https://doi.org/10.1111/j.1365-2567.2005.02242.x

Gene markers (3):
- MS4A1+
- CD79a+
- CD19+

Protein markers (4):
- IgM+
- CD20+
- CD27+
- IgD-
